Compounds and their targets, Probes & Drugs
Organism: Homo sapiens

PD169865: BTK (covalent; biochemical pActivity 9.82; cellular pActivity 9.32)
PD169861: BTK (covalent; biochemical pActivity 9.85; cellular pActivity 9.85)
PD169863: BTK (covalent; biochemical pActivity 9.89; cellular pActivity 9.36)
PD169869: BTK (covalent; biochemical pActivity 9.89; cellular pActivity 9.5)
IR-2: BTK (degrader; biochemical pActivity 7.85; cellular pActivity 8.28)
luxeptinib: BTK (inhibitor; biochemical pActivity 10.0)
EDRALBRUTINIB: BTK (inhibitor; biochemical pActivity 6.3; drug target)
CGI560: BTK (inhibitor; biochemical pActivity 6.4; cellular pActivity 6.4)
PROTAC 23 [PMID: 38321747]: BTK (inhibitor; biochemical pActivity 6.67); CRBN (biochemical pActivity 6.61)
TL-895: BTK (inhibitor; biochemical pActivity 7.0)
PTD10: BTK (inhibitor; biochemical pActivity 7.01; cellular pActivity 8.93); CRBN (binding agent; biochemical pActivity 6.97; cellular pActivity 6.97)
elsubrutinib: BTK (inhibitor; biochemical pActivity 7.0; drug target)
CHMFL-BTK-11: BTK (inhibitor; biochemical pActivity 7.57)
CINSEBRUTINIB: BTK (inhibitor; biochemical pActivity 8.0)
PIRTOBRUTINIB: BTK (inhibitor; biochemical pActivity 8.07; cellular pActivity 8.43; drug target)
GDC-0834: BTK (inhibitor; biochemical pActivity 8.22; cellular pActivity 7.22)
DD-03-171: BTK (inhibitor; biochemical pActivity 8.29; cellular pActivity 8.67)
ZYBT1: BTK (inhibitor; biochemical pActivity 8.43); TEC (inhibitor; biochemical pActivity 7.6); BMX (inhibitor; biochemical pActivity 7.04)
fenebrutinib: BTK (inhibitor; biochemical pActivity 8.72; cellular pActivity 8.51; drug target)
CGI1746: BTK (inhibitor; biochemical pActivity 8.72; cellular pActivity 8.54)
compound 71 [WO2018191577A1]: BTK (inhibitor; biochemical pActivity 9.0)
midobrutinib: BTK (inhibitor; biochemical pActivity 9.09); EGFR (biochemical pActivity 7.65)
birelentinib: BTK (inhibitor; biochemical pActivity 9.11)
compound 4g [PMID: 30893553]: BTK (inhibitor; biochemical pActivity 9.28; cellular pActivity 7.4)
BIIB129: BTK (inhibitor; biochemical pActivity 9.2; cellular pActivity 8.32)
PD195167: BTK (inhibitor; covalent)
PD195169: BTK (inhibitor; covalent)
PD195027: BTK (inhibitor; covalent; biochemical pActivity 6.76)
POM2-C-HMBP: BTN3A1 (binding agent; biochemical pActivity 8.27; cellular pActivity 8.27)
HDMAPP (ammonium salt): BTN3A1 (biochemical pActivity 5.59; cellular pActivity 7.34)
DIMETHYLALLYL DIPHOSPHATE: BTN3A1 (biochemical pActivity 5.82); MVK (competitive inhibitor; biochemical pActivity 4.7); FDPS (inhibitor)
(E)-C-HDMAPP (ammonium salt): BTN3A1 (biochemical pActivity 6.9; cellular pActivity 7.07)
compound 5b [PMID: 29457898]: BTN3A1 (biochemical pActivity 9.35)
SCHEMBL16322760: BUB1 (biochemical pActivity 5.5)
BAY-597: BUB1 (biochemical pActivity 6.21)
SCHEMBL17766424: BUB1 (biochemical pActivity 6.6)
SCHEMBL16365841: BUB1 (biochemical pActivity 7.4)
BAY-320: BUB1 (inhibitor; biochemical pActivity 6.17)
BAY-524: BUB1 (inhibitor; biochemical pActivity 6.35)
PMID24900824C2-13-1: BUB1 (inhibitor; biochemical pActivity 7.52)
